# transcription elongation by RNA polymerase I

Organism: Aspergillus nidulans FGSC A4
Source: Gene Ontology annotations
Aspect: biological process
Evidence codes: IBA biological aspect of ancestor; IEA electronic annotation

The extension of an RNA molecule after transcription initiation and promoter clearance at an RNA polymerase I specific promoter by the addition of ribonucleotides catalyzed by RNA polymerase I.

Genes annotated directly (1):
- ANIA_02283 (DNA-directed RNA polymerase I subunit RPA49): involved in, IBA

Genes annotated directly: involved in, IEA (5):
ANIA_00192, ANIA_11183, ANIA_10970, ANIA_04861, ANIA_02415

Genes annotated directly: involved in, IBA; IEA (4):
ANIA_09102, ANIA_03933, ANIA_00752, ANIA_06558

Identifier: GO:0006362
Synonyms: RNA elongation from Pol I promoter; transcription elongation from RNA polymerase I promoter
Parent terms: is a DNA-templated transcription elongation; part of transcription by RNA polymerase I
